Organism: Mus musculus
Source: miEAA, GO Annotations indirect mature

microRNAs (10):
- mmu-miR-1192
- mmu-miR-150-5p
- mmu-miR-1971
- mmu-miR-1981-5p
- mmu-miR-3087-3p
- mmu-miR-3110-5p
- mmu-miR-3470b
- mmu-miR-495-3p
- mmu-miR-5125
- mmu-miR-5127

microRNA set: phosphatidylglycerol metabolic process (GO:0046471)
